BIN3 (Homo sapiens): relations recorded in MSigDB transcription factor motif sets

BIN3 has its expression controlled by CREB1; ELK1; ETS1; ETS2; ETV7; GABPA; GABPB1; GABPB2; HNF4A; LEF1; NR2F2; PITX2; POU2F1; PPARA [PMID 19710929].